GO term: guanine transmembrane transporter activity
Species: Mus musculus
Database: Gene Ontology annotations
Description: Enables the transfer of guanine, 2-amino-6-hydroxypurine, from one side of a membrane to the other.
Identifier: GO:0015208
Parent terms: is a purine nucleobase transmembrane transporter activity
Aspect: molecular function
Evidence codes: IEA electronic annotation; ISO sequence orthology; ISS sequence or structural similarity

Genes annotated directly (4):
- Slc29a1 (solute carrier family 29 (nucleoside transporters), member 1): enables, IEA; ISO
- Slc29a3 (solute carrier family 29 (nucleoside transporters), member 3): enables, ISS; IEA; ISO
- Slc29a2 (solute carrier family 29 (nucleoside transporters), member 2): enables, ISS; IEA; ISO
- Slc43a3 (solute carrier family 43, member 3): enables, ISS; IEA; ISO
